Organism: Homo sapiens
Source: Human Protein Atlas (part 1 of 3)

Genes (1800):
- A1BG: (cell type enhanced, 16.5 nCPM)
- AADACL2: (group enriched, 6.2 nCPM)
- AARSD1: (group enriched, 19.9 nCPM)
- ABCA4: (group enriched, 828.7 nCPM)
- ABCB6: (group enriched, 12.7 nCPM)
- ABCC1 (ATP binding cassette subfamily C member 1 (ABCC1 blood group)): (cell type enhanced, 183.8 nCPM)
- ABCF2: (group enriched, 8.9 nCPM)
- ABHD16A: (group enriched, 17.0 nCPM)
- ABO (ABO, alpha 1-3-N-acetylgalactosaminyltransferase and alpha 1-3-galactosyltransferase): (group enriched, 34.2 nCPM)
- AC145212.1: (group enriched, 191.8 nCPM)
- ACACA: (cell type enhanced, 420.0 nCPM)
- ACAD11: (group enriched, 190.0 nCPM)
- ACBD7: (cell type enhanced, 16.1 nCPM)
- ACOT11: (cell type enhanced, 640.5 nCPM)
- ACSS1 (acyl-CoA synthetase short chain family member 1): (cell type enhanced, 267.4 nCPM)
- ACTN4: (cell type enhanced, 195.9 nCPM)
- ADAMTS13: (cell type enhanced, 14.2 nCPM)
- ADAMTS6: (cell type enhanced, 307.9 nCPM)
- ADAMTSL3: (cell type enhanced, 496.3 nCPM)
- ADCY2: (cell type enhanced, 987.9 nCPM)
- ADCY9: (cell type enhanced, 791.3 nCPM)
- ADGB: (group enriched, 1253.3 nCPM)
- ADGRA1: (cell type enhanced, 28.2 nCPM)
- ADGRA3: (cell type enhanced, 535.2 nCPM)
- ADGRB2: (cell type enhanced, 17.0 nCPM)
- ADGRD2: (cell type enhanced, 66.5 nCPM)
- ADGRG2: (cell type enhanced, 400.4 nCPM)
- ADGRL1 (adhesion G protein-coupled receptor L1): (cell type enhanced, 31.7 nCPM)
- ADGRV1: (cell type enhanced, 1386.3 nCPM)
- ADH7: (cell type enhanced, 139.9 nCPM)
- ADHFE1: (group enriched, 66.8 nCPM)
- AGAP5: (group enriched, 14.4 nCPM)
- AGAP6: (group enriched, 19.7 nCPM)
- AGBL1: (cell type enhanced, 1755.1 nCPM)
- AGBL2: (cell type enriched, 116.6 nCPM)
- AGBL4: (cell type enhanced, 2912.5 nCPM)
- AGK: (cell type enhanced, 119.4 nCPM)
- AGPAT1: (cell type enhanced, 20.0 nCPM)
- AGPAT5: (cell type enhanced, 155.0 nCPM)
- AGR3 (anterior gradient 3, protein disulphide isomerase family member): (cell type enhanced, 1358.9 nCPM)
- AHCYL2 (adenosylhomocysteinase like 2): (cell type enhanced, 2725.8 nCPM)
- AIFM3: (cell type enhanced, 9.6 nCPM)
- AIM2: (cell type enhanced, 170.8 nCPM)
- AJAP1: (cell type enhanced, 71.1 nCPM)
- AJUBA: (cell type enhanced, 9.8 nCPM)
- AK1 (adenylate kinase 1): (cell type enriched, 1136.1 nCPM)
- AK7: (cell type enriched, 336.2 nCPM)
- AK8 (adenylate kinase 8): (cell type enhanced, 323.5 nCPM)
- AK9: (cell type enhanced, 519.8 nCPM)
- AKR1C8: (group enriched, 55.0 nCPM)
- AKT3: (group enriched, 596.4 nCPM)
- ALCAM: (cell type enhanced, 1650.3 nCPM)
- ALDH3B1: (cell type enhanced, 345.5 nCPM)
- ALDOA: (group enriched, 83.8 nCPM)
- ALG9: (cell type enhanced, 30.2 nCPM)
- ALKBH6: (group enriched, 6.0 nCPM)
- ALOX15 (arachidonate 15-lipoxygenase): (group enriched, 277.9 nCPM)
- ALX4 (ALX homeobox 4): (cell type enhanced, 17.1 nCPM)
- AMMECR1: (group enriched, 1339.2 nCPM)
- AMT: (group enriched, 21.8 nCPM)
- ANAPC4: (cell type enriched, 686.5 nCPM)
- ANK2: (cell type enhanced, 1554.5 nCPM)
- ANKDD1B: (cell type enriched, 258.7 nCPM)
- ANKFN1: (cell type enhanced, 918.4 nCPM)
- ANKHD1: (group enriched, 201.3 nCPM)
- ANKK1: (cell type enhanced, 11.9 nCPM)
- ANKMY1: (cell type enhanced, 332.1 nCPM)
- ANKRD18B: (cell type enhanced, 81.8 nCPM)
- ANKRD26: (cell type enhanced, 487.6 nCPM)
- ANKRD30BL: (group enriched, 526.0 nCPM)
- ANKRD35: (cell type enhanced, 91.9 nCPM)
- ANKRD42: (cell type enhanced, 117.3 nCPM)
- ANKRD45: (cell type enhanced, 2.3 nCPM)
- ANKRD54 (ankyrin repeat domain 54): (cell type enhanced, 95.7 nCPM)
- ANKRD65: (cell type enhanced, 135.0 nCPM)
- ANKRD66: (cell type enriched, 243.0 nCPM)
- ANTXR1: (cell type enhanced, 778.7 nCPM)
- ANXA13: (cell type enhanced, 183.5 nCPM)
- AP3S2 (adaptor related protein complex 3 subunit sigma 2): (cell type enhanced, 119.7 nCPM)
- APC2: (group enriched, 47.5 nCPM)
- APOBEC3D: (cell type enhanced, 2.7 nCPM)
- APOBEC4: (group enriched, 87.6 nCPM)
- APOL4: (cell type enhanced, 48.2 nCPM)
- AQP4: (group enriched, 261.0 nCPM)
- ARHGAP17: (cell type enhanced, 81.7 nCPM)
- ARHGAP39: (cell type enhanced, 134.8 nCPM)
- ARHGAP8: (cell type enhanced, 64.4 nCPM)
- ARHGEF10: (group enriched, 138.0 nCPM)
- ARHGEF26: (group enriched, 306.7 nCPM)
- ARHGEF33: (cell type enhanced, 70.7 nCPM)
- ARHGEF4: (cell type enhanced, 290.5 nCPM)
- ARK2C: (cell type enhanced, 75.5 nCPM)
- ARL13B: (cell type enhanced, 317.4 nCPM)
- ARL17B (ARF like GTPase 17B): (group enriched, 365.4 nCPM)
- ARL3: (cell type enhanced, 402.8 nCPM)
- ARL6: (cell type enhanced, 136.1 nCPM)
- ARMC2: (cell type enhanced, 640.4 nCPM)
- ARMC3: (group enriched, 1543.9 nCPM)
- ARMH1: (cell type enhanced, 239.3 nCPM)
- ARNT2: (cell type enhanced, 484.3 nCPM)
- ARPIN-AP3S2: (cell type enhanced, 2.1 nCPM)
- ARSG: (cell type enhanced, 174.5 nCPM)
- AS3MT: (group enriched, 22.7 nCPM)
- ASAP3 (ArfGAP with SH3 domain, ankyrin repeat and PH domain 3): (group enriched, 60.6 nCPM)
- ASB14: (cell type enhanced, 116.5 nCPM)
- ASIC1: (cell type enhanced, 21.7 nCPM)
- ASNS: (cell type enhanced, 13.1 nCPM)
- ASPNAT: (cell type enhanced, 66.9 nCPM)
- ASPRV1: (cell type enhanced, 1.7 nCPM)
- ASRGL1: (cell type enhanced, 478.2 nCPM)
- ASTN2: (cell type enhanced, 909.5 nCPM)
- ATAT1: (cell type enhanced, 25.9 nCPM)
- ATE1: (cell type enhanced, 604.2 nCPM)
- ATF7: (group enriched, 178.7 nCPM)
- ATG16L1: (cell type enriched, 169.7 nCPM)
- ATP12A (ATPase H+/K+ transporting non-gastric alpha2 subunit): (group enriched, 145.1 nCPM)
- ATP13A4: (cell type enhanced, 356.3 nCPM)
- ATP13A5: (cell type enriched, 358.8 nCPM)
- ATP2B2 (ATPase plasma membrane Ca2+ transporting 2): (cell type enriched, 1350.6 nCPM)
- ATP2B3: (cell type enriched, 197.4 nCPM)
- ATP6V0C: (cell type enhanced, 68.7 nCPM)
- B3GALNT2: (cell type enhanced, 110.1 nCPM)
- B3GALT4: (group enriched, 5.7 nCPM)
- B3GALT5 (beta-1,3-galactosyltransferase 5): (cell type enhanced, 80.6 nCPM)
- B3GLCT (beta 3-glucosyltransferase): (cell type enhanced, 214.6 nCPM)
- B9D1: (cell type enhanced, 256.9 nCPM)
- B9D2: (cell type enhanced, 95.9 nCPM)
- BAIAP3: (cell type enhanced, 273.7 nCPM)
- BBOF1: (cell type enhanced, 421.4 nCPM)
- BBOX1 (gamma-butyrobetaine hydroxylase 1): (cell type enhanced, 223.1 nCPM)
- BBS1: (group enriched, 65.3 nCPM)
- BBS2: (cell type enhanced, 110.0 nCPM)
- BBS5: (group enriched, 129.1 nCPM)
- BBS9 (Bardet-Biedl syndrome 9): (cell type enhanced, 962.2 nCPM)
- BCAP29: (cell type enhanced, 39.2 nCPM)
- BCAR1: (cell type enhanced, 69.2 nCPM)
- BCO2: (cell type enhanced, 172.2 nCPM)
- BDH1: (cell type enhanced, 137.8 nCPM)
- BDKRB2: (cell type enhanced, 5.5 nCPM)
- BFAR: (cell type enhanced, 30.0 nCPM)
- BGLAP: (cell type enhanced, 2.2 nCPM)
- BIVM: (group enriched, 61.0 nCPM)
- BKGD: (cell type enhanced, 60.4 nCPM)
- BLOC1S5: (cell type enhanced, 4.8 nCPM)
- BMP3: (cell type enhanced, 39.6 nCPM)
- BMP7: (cell type enhanced, 164.3 nCPM)
- BOLA2B: (cell type enhanced, 2.5 nCPM)
- BORCS5 (BLOC-1 related complex subunit 5): (group enriched, 74.7 nCPM)
- BORCS7: (group enriched, 33.9 nCPM)
- BPIFB1: (group enriched, 7937.4 nCPM)
- BRD10: (cell type enriched, 1520.3 nCPM)
- BTBD7: (group enriched, 141.7 nCPM)
- BTC: (cell type enhanced, 50.8 nCPM)
- BUB1B: (cell type enhanced, 40.1 nCPM)
- BX664615.2: (group enriched, 3.0 nCPM)
- C10orf105: (cell type enhanced, 48.4 nCPM)
- C10orf67: (cell type enhanced, 166.1 nCPM)
- C10orf95: (cell type enhanced, 83.0 nCPM)
- C11orf16: (group enriched, 240.4 nCPM)
- C11orf52: (group enriched, 5.0 nCPM)
- C11orf97: (group enriched, 381.0 nCPM)
- C12orf56: (cell type enhanced, 170.2 nCPM)
- C14orf132: (cell type enhanced, 121.5 nCPM)
- C14orf180: (cell type enriched, 42.9 nCPM)
- C19orf18: (cell type enhanced, 65.6 nCPM)
- C1GALT1C1: (group enriched, 9.4 nCPM)
- C1orf141: (cell type enhanced, 96.0 nCPM)
- C1orf198: (cell type enhanced, 140.0 nCPM)
- C1orf87: (group enriched, 303.9 nCPM)
- C1QTNF3 (C1q and TNF related 3): (cell type enhanced, 12.4 nCPM)
- C1QTNF5: (cell type enriched, 235.2 nCPM)
- C1QTNF8: (cell type enhanced, 18.0 nCPM)
- C1RL: (cell type enhanced, 29.8 nCPM)
- C2: (cell type enhanced, 9.6 nCPM)
- C20orf96: (cell type enhanced, 226.7 nCPM)
- C21orf58: (cell type enhanced, 231.0 nCPM)
- C22orf15 (chromosome 22 open reading frame 15): (cell type enriched, 114.2 nCPM)
- C2CD4B: (cell type enhanced, 161.7 nCPM)
- C2orf81: (cell type enriched, 96.7 nCPM)
- C4orf54 (chromosome 4 open reading frame 54): (cell type enhanced, 21.8 nCPM)
- C6: (cell type enhanced, 335.2 nCPM)
- C6orf118: (group enriched, 333.5 nCPM)
- C6orf47: (group enriched, 3.0 nCPM)
- C7orf25: (group enriched, 4.0 nCPM)
- C7orf57: (cell type enriched, 225.2 nCPM)
- C7orf78: (group enriched, 294.7 nCPM)
- C8orf34: (cell type enriched, 2521.4 nCPM)
- CAB39L: (cell type enhanced, 585.3 nCPM)
- CABCOCO1: (cell type enhanced, 486.0 nCPM)
- CABP7: (cell type enhanced, 18.5 nCPM)
- CACFD1 (calcium channel flower domain containing 1): (group enriched, 7.8 nCPM)
- CACHD1: (cell type enhanced, 602.9 nCPM)
- CACNB4: (cell type enhanced, 436.1 nCPM)
- CACNG6: (group enriched, 46.3 nCPM)
- CADM3: (group enriched, 61.4 nCPM)
- CALM2: (cell type enhanced, 428.6 nCPM)
- CALML4 (calmodulin like 4): (cell type enhanced, 18.4 nCPM)
- CALY: (cell type enhanced, 195.5 nCPM)
- CAPS: (cell type enriched, 4685.1 nCPM)
- CAPS2: (cell type enhanced, 351.0 nCPM)
- CAPSL: (cell type enriched, 852.2 nCPM)
- CASP8AP2: (cell type enhanced, 44.0 nCPM)
- CATIP (ciliogenesis associated TTC17 interacting protein): (group enriched, 113.4 nCPM)
- CATSPERD: (group enriched, 250.7 nCPM)
- CBX5: (cell type enhanced, 510.8 nCPM)
- CBX8: (cell type enhanced, 19.5 nCPM)
- CBY3: (group enriched, 1.6 nCPM)
- CC2D1A (coiled-coil and C2 domain containing 1A): (cell type enhanced, 35.2 nCPM)
- CCDC125: (cell type enhanced, 60.8 nCPM)
- CCDC13: (cell type enriched, 69.4 nCPM)
- CCDC138: (cell type enhanced, 259.9 nCPM)
- CCDC146: (cell type enhanced, 1054.6 nCPM)
- CCDC148: (cell type enhanced, 281.2 nCPM)
- CCDC157 (coiled-coil domain containing 157): (cell type enhanced, 84.5 nCPM)
- CCDC160: (cell type enhanced, 47.2 nCPM)
- CCDC17: (cell type enriched, 205.7 nCPM)
- CCDC170: (cell type enriched, 814.6 nCPM)
- CCDC175: (cell type enhanced, 187.7 nCPM)
- CCDC177: (cell type enhanced, 3.5 nCPM)
- CCDC181: (cell type enhanced, 173.0 nCPM)
- CCDC190: (cell type enriched, 381.3 nCPM)
- CCDC191: (cell type enhanced, 268.5 nCPM)
- CCDC198: (group enriched, 363.0 nCPM)
- CCDC24: (cell type enhanced, 96.9 nCPM)
- CCDC30: (cell type enriched, 1267.3 nCPM)
- CCDC33: (cell type enhanced, 50.3 nCPM)
- CCDC40: (cell type enhanced, 301.7 nCPM)
- CCDC60: (cell type enhanced, 474.1 nCPM)
- CCDC74A: (group enriched, 203.1 nCPM)
- CCDC74B: (group enriched, 121.5 nCPM)
- CCDC78 (coiled-coil domain containing 78): (cell type enriched, 426.0 nCPM)
- CCDC8: (cell type enhanced, 40.4 nCPM)
- CCDC81: (cell type enhanced, 198.4 nCPM)
- CCDC85A: (group enriched, 102.6 nCPM)
- CCL2: (cell type enhanced, 1814.0 nCPM)
- CCL7: (cell type enhanced, 8.8 nCPM)
- CCNO: (cell type enriched, 995.2 nCPM)
- CCP110: (cell type enhanced, 171.3 nCPM)
- CCPG1: (cell type enhanced, 119.6 nCPM)
- CCR6 (C-C motif chemokine receptor 6): (cell type enhanced, 6.6 nCPM)
- CD164L2: (cell type enhanced, 197.3 nCPM)
- CD59: (cell type enhanced, 92.4 nCPM)
- CDC20B: (cell type enriched, 3831.4 nCPM)
- CDH12: (group enriched, 968.9 nCPM)
- CDH26 (cadherin 26): (cell type enhanced, 188.7 nCPM)
- CDHR3: (cell type enhanced, 2226.8 nCPM)
- CDHR4: (cell type enriched, 253.0 nCPM)
- CDK20: (cell type enhanced, 23.5 nCPM)
- CDK3: (group enriched, 3.6 nCPM)
- CDKL1: (cell type enhanced, 298.9 nCPM)
- CDKL2: (cell type enhanced, 87.1 nCPM)
- CDR2: (group enriched, 281.1 nCPM)
- CDRT4: (group enriched, 133.2 nCPM)
- CDS1: (cell type enhanced, 428.1 nCPM)
- CELSR1: (cell type enhanced, 255.3 nCPM)
- CEMIP: (cell type enhanced, 220.5 nCPM)
- CENATAC: (cell type enhanced, 203.0 nCPM)
- CEND1: (cell type enhanced, 21.8 nCPM)
- CENPM: (cell type enhanced, 157.4 nCPM)
- CENPS: (cell type enhanced, 15.3 nCPM)
- CEP126: (cell type enhanced, 836.5 nCPM)
- CEP162: (cell type enhanced, 172.6 nCPM)
- CEP43: (cell type enhanced, 247.4 nCPM)
- CEP63: (cell type enhanced, 61.9 nCPM)
- CEP83: (cell type enhanced, 640.9 nCPM)
- CEP97: (cell type enhanced, 92.3 nCPM)
- CERKL: (cell type enhanced, 168.4 nCPM)
- CERS1 (ceramide synthase 1): (group enriched, 185.1 nCPM)
- CES1: (cell type enhanced, 20.2 nCPM)
- CES4A: (group enriched, 184.3 nCPM)
- CETN2: (cell type enriched, 1356.9 nCPM)
- CFAP100: (group enriched, 313.9 nCPM)
- CFAP107: (group enriched, 145.7 nCPM)
- CFAP126: (group enriched, 544.0 nCPM)
- CFAP141: (group enriched, 180.9 nCPM)
- CFAP144: (cell type enriched, 1288.0 nCPM)
- CFAP157: (cell type enriched, 900.6 nCPM)
- CFAP161: (cell type enhanced, 523.3 nCPM)
- CFAP206: (cell type enriched, 105.6 nCPM)
- CFAP20DC: (cell type enhanced, 126.1 nCPM)
- CFAP210: (group enriched, 679.8 nCPM)
- CFAP221: (cell type enhanced, 688.0 nCPM)
- CFAP251 (cilia and flagella associated protein 251): (cell type enriched, 444.3 nCPM)
- CFAP263: (group enriched, 373.7 nCPM)
- CFAP276: (group enriched, 1878.2 nCPM)
- CFAP298: (cell type enhanced, 170.8 nCPM)
- CFAP299: (cell type enriched, 5123.3 nCPM)
- CFAP300: (group enriched, 339.7 nCPM)
- CFAP418: (cell type enhanced, 44.9 nCPM)
- CFAP43: (cell type enriched, 1937.6 nCPM)
- CFAP44: (cell type enriched, 1353.3 nCPM)
- CFAP45: (group enriched, 343.8 nCPM)
- CFAP46: (cell type enriched, 592.2 nCPM)
- CFAP47: (group enriched, 1694.7 nCPM)
- CFAP52 (cilia and flagella associated protein 52): (cell type enriched, 555.1 nCPM)
- CFAP53: (group enriched, 538.9 nCPM)
- CFAP54: (cell type enriched, 3174.7 nCPM)
- CFAP57: (cell type enhanced, 232.8 nCPM)
- CFAP58: (cell type enhanced, 207.0 nCPM)
- CFAP61: (group enriched, 600.0 nCPM)
- CFAP65: (group enriched, 201.5 nCPM)
- CFAP69: (group enriched, 506.6 nCPM)
- CFAP70: (cell type enriched, 1125.6 nCPM)
- CFAP73: (cell type enriched, 555.9 nCPM)
- CFAP74 (cilia and flagella associated protein 74): (cell type enriched, 185.6 nCPM)
- CFAP77: (cell type enhanced, 350.7 nCPM)
- CFAP90: (group enriched, 938.4 nCPM)
- CFAP92: (cell type enhanced, 147.7 nCPM)
- CFAP95: (cell type enhanced, 535.1 nCPM)
- CFAP96: (group enriched, 545.8 nCPM)
- CFAP97D2: (cell type enhanced, 205.4 nCPM)
- CFAP99: (cell type enhanced, 67.4 nCPM)
- CHAF1B: (cell type enhanced, 40.4 nCPM)
- CHD1L: (cell type enhanced, 58.1 nCPM)
- CHD4: (cell type enhanced, 70.0 nCPM)
- CHD9NB: (group enriched, 603.3 nCPM)
- CHKB: (cell type enhanced, 23.3 nCPM)
- CHMP4A: (group enriched, 9.7 nCPM)
- CHORDC1: (cell type enhanced, 117.8 nCPM)
- CHRNA7: (cell type enhanced, 67.4 nCPM)
- CHRNB1: (cell type enhanced, 2.7 nCPM)
- CHST5: (cell type enhanced, 13.8 nCPM)
- CHST6: (cell type enhanced, 90.3 nCPM)
- CHST9: (cell type enhanced, 2151.0 nCPM)
- CHTF8: (cell type enhanced, 40.3 nCPM)
- CIB1: (cell type enhanced, 963.3 nCPM)
- CIBAR2: (cell type enriched, 619.7 nCPM)
- CIDEB: (cell type enhanced, 4.7 nCPM)
- CIMAP1B (ciliary microtubule associated protein 1B): (group enriched, 1049.9 nCPM)
- CIMAP3: (group enriched, 1264.9 nCPM)
- CIMIP1: (cell type enriched, 2555.3 nCPM)
- CIMIP2B: (cell type enriched, 285.4 nCPM)
- CIMIP5: (cell type enriched, 138.0 nCPM)
- CIPC: (cell type enhanced, 4.7 nCPM)
- CITED4: (cell type enhanced, 345.7 nCPM)
- CLBA1: (cell type enhanced, 54.0 nCPM)
- CLCF1: (cell type enhanced, 54.1 nCPM)
- CLDN16: (group enriched, 99.2 nCPM)
- CLDN9: (cell type enhanced, 15.5 nCPM)
- CLEC19A: (group enriched, 81.0 nCPM)
- CLEC3B: (cell type enhanced, 121.1 nCPM)
- CLGN: (cell type enhanced, 165.3 nCPM)
- CLHC1: (cell type enhanced, 229.8 nCPM)
- CLIC6: (group enriched, 2259.0 nCPM)
- CLK2: (cell type enhanced, 22.4 nCPM)
- CLN3: (cell type enhanced, 13.5 nCPM)
- CLTRN (collectrin, amino acid transport regulator): (group enriched, 17.6 nCPM)
- CLVS1: (cell type enhanced, 150.0 nCPM)
- CLXN: (group enriched, 517.7 nCPM)
- CLYBL: (cell type enhanced, 518.4 nCPM)
- CMKLR2: (cell type enriched, 236.6 nCPM)
- CMSS1: (cell type enhanced, 1030.2 nCPM)
- CMTR2: (cell type enhanced, 34.7 nCPM)
- CNGA3: (cell type enhanced, 16.2 nCPM)
- CNIH2: (cell type enhanced, 31.8 nCPM)
- CNNM2: (cell type enhanced, 1054.7 nCPM)
- CNTN3: (cell type enhanced, 481.6 nCPM)
- COG5 (component of oligomeric golgi complex 5): (group enriched, 325.7 nCPM)
- COL11A2: (group enriched, 2.4 nCPM)
- COL16A1 (collagen type XVI alpha 1 chain): (cell type enhanced, 140.5 nCPM)
- COL21A1: (cell type enhanced, 320.9 nCPM)
- COL28A1: (cell type enhanced, 247.1 nCPM)
- COL4A6: (cell type enhanced, 162.5 nCPM)
- COL5A3 (collagen type V alpha 3 chain): (cell type enhanced, 163.9 nCPM)
- COL8A1: (cell type enhanced, 458.3 nCPM)
- COL9A1: (group enriched, 502.2 nCPM)
- COLQ: (cell type enhanced, 165.8 nCPM)
- COPRS: (cell type enhanced, 330.7 nCPM)
- COQ8A (coenzyme Q8A): (group enriched, 60.1 nCPM)
- CORO2B (coronin 2B): (cell type enhanced, 292.9 nCPM)
- CPEB1: (cell type enhanced, 102.3 nCPM)
- CPT1C: (cell type enhanced, 55.8 nCPM)
- CPXM2: (cell type enhanced, 337.1 nCPM)
- CRACDL: (cell type enhanced, 298.4 nCPM)
- CRB1: (cell type enhanced, 1470.5 nCPM)
- CRB2: (cell type enhanced, 102.6 nCPM)
- CRELD1: (group enriched, 34.1 nCPM)
- CRHR2: (cell type enhanced, 71.8 nCPM)
- CRIP1: (cell type enhanced, 2456.1 nCPM)
- CRISPLD1: (cell type enhanced, 351.9 nCPM)
- CRK (CRK proto-oncogene, adaptor protein): (cell type enhanced, 105.3 nCPM)
- CRLS1: (cell type enhanced, 77.4 nCPM)
- CROCC: (cell type enhanced, 240.2 nCPM)
- CROCC2: (group enriched, 283.6 nCPM)
- CRPPA: (cell type enriched, 1329.7 nCPM)
- CRYAB: (cell type enhanced, 2186.2 nCPM)
- CSMD3: (group enriched, 1548.8 nCPM)
- CSNK1G1 (casein kinase 1 gamma 1): (cell type enhanced, 115.4 nCPM)
- CSPP1: (cell type enhanced, 826.4 nCPM)
- CSRNP3: (cell type enhanced, 861.8 nCPM)
- CSTPP1: (cell type enhanced, 592.2 nCPM)
- CTAGE4: (cell type enhanced, 1.0 nCPM)
- CTDNEP1: (cell type enhanced, 22.2 nCPM)
- CTIF: (cell type enhanced, 108.3 nCPM)
- CTNNA2: (cell type enhanced, 2811.9 nCPM)
- CTNND2: (cell type enhanced, 945.3 nCPM)
- CTSO: (group enriched, 19.3 nCPM)
- CTXN1: (cell type enhanced, 311.6 nCPM)
- CTXND1: (cell type enhanced, 72.1 nCPM)
- CUX2: (cell type enhanced, 1328.7 nCPM)
- CWH43: (cell type enhanced, 83.0 nCPM)
- CXCL10: (cell type enhanced, 177.1 nCPM)
- CXCL11: (cell type enhanced, 33.6 nCPM)
- CXCL6: (cell type enhanced, 261.2 nCPM)
- CXXC4: (cell type enhanced, 71.0 nCPM)
- CYB5D1: (cell type enhanced, 25.2 nCPM)
- CYP2F1: (group enriched, 283.0 nCPM)
- CYP4B1: (cell type enhanced, 764.7 nCPM)
- CYP4X1: (cell type enhanced, 105.1 nCPM)
- CYP7B1: (cell type enhanced, 285.9 nCPM)
- CYS1: (group enriched, 70.4 nCPM)
- DAW1: (group enriched, 309.4 nCPM)
- DCAF11: (cell type enhanced, 12.8 nCPM)
- DCAF15: (cell type enhanced, 9.3 nCPM)
- DCAF7: (cell type enhanced, 79.7 nCPM)
- DCDC1: (group enriched, 1942.2 nCPM)
- DCDC2: (cell type enhanced, 820.7 nCPM)
- DCDC2B: (cell type enriched, 152.0 nCPM)
- DCLK2: (cell type enhanced, 418.3 nCPM)
- DCP1B: (cell type enhanced, 102.0 nCPM)
- DCUN1D2: (cell type enhanced, 155.2 nCPM)
- DDR1: (group enriched, 101.0 nCPM)
- DDR2 (discoidin domain receptor tyrosine kinase 2): (cell type enhanced, 586.4 nCPM)
- DDX39B: (group enriched, 86.9 nCPM)
- DDX47: (cell type enhanced, 11.7 nCPM)
- DDX51: (group enriched, 8.1 nCPM)
- DEFB124: (group enriched, 16.8 nCPM)
- DEFB4B: (cell type enhanced, 2.1 nCPM)
- DEMA1: (cell type enhanced, 16.5 nCPM)
- DENND11: (cell type enhanced, 44.2 nCPM)
- DENND2A: (cell type enhanced, 567.7 nCPM)
- DENND6B: (cell type enhanced, 180.8 nCPM)
- DEPDC5: (group enriched, 82.4 nCPM)
- DET1 (DET1 partner of COP1 E3 ubiquitin ligase): (cell type enhanced, 16.6 nCPM)
- DEUP1: (cell type enhanced, 115.1 nCPM)
- DGKI: (cell type enhanced, 1778.5 nCPM)
- DGLUCY: (cell type enhanced, 396.6 nCPM)
- DHRS11: (cell type enhanced, 12.1 nCPM)
- DIABLO: (group enriched, 16.2 nCPM)
- DISP1: (cell type enhanced, 698.1 nCPM)
- DIXDC1: (cell type enhanced, 295.9 nCPM)
- DLEC1: (cell type enriched, 238.7 nCPM)
- DLG5: (cell type enhanced, 129.9 nCPM)
- DLL1: (cell type enhanced, 60.6 nCPM)
- DLX5: (group enriched, 163.2 nCPM)
- DLX6: (cell type enhanced, 33.8 nCPM)
- DMRT3: (cell type enhanced, 20.2 nCPM)
- DMRTA2 (DMRT like family A2): (cell type enhanced, 12.4 nCPM)
- DNAAF1: (cell type enriched, 768.5 nCPM)
- DNAAF10: (cell type enhanced, 68.4 nCPM)
- DNAAF11: (cell type enhanced, 440.4 nCPM)
- DNAAF19: (cell type enhanced, 16.4 nCPM)
- DNAAF3: (group enriched, 50.7 nCPM)
- DNAAF4: (cell type enhanced, 195.6 nCPM)
- DNAAF6: (group enriched, 150.0 nCPM)
- DNAAF8: (group enriched, 68.4 nCPM)
- DNAH1: (cell type enhanced, 106.7 nCPM)
- DNAH10: (group enriched, 315.7 nCPM)
- DNAH11: (cell type enhanced, 1709.9 nCPM)
- DNAH12: (cell type enriched, 2668.6 nCPM)
- DNAH2: (group enriched, 255.2 nCPM)
- DNAH3: (cell type enriched, 900.1 nCPM)
- DNAH5: (cell type enriched, 1951.6 nCPM)
- DNAH6: (cell type enriched, 1671.8 nCPM)
- DNAH7: (cell type enriched, 1863.8 nCPM)
- DNAH9: (cell type enriched, 3138.6 nCPM)
- DNAI1: (cell type enhanced, 572.4 nCPM)
- DNAI2: (group enriched, 480.2 nCPM)
- DNAI3: (cell type enhanced, 450.8 nCPM)
- DNAI4: (group enriched, 819.2 nCPM)
- DNAI7: (group enriched, 589.2 nCPM)
- DNAJB13: (group enriched, 273.2 nCPM)
- DNAJC25: (cell type enhanced, 36.3 nCPM)
- DNAJC28: (cell type enhanced, 5.1 nCPM)
- DNAL1: (group enriched, 231.7 nCPM)
- DNALI1 (dynein axonemal light intermediate chain 1): (group enriched, 447.7 nCPM)
- DNER: (cell type enhanced, 571.9 nCPM)
- DOC2A: (group enriched, 226.0 nCPM)
- DOCK3: (cell type enhanced, 664.3 nCPM)
- DOCK8: (cell type enhanced, 1461.7 nCPM)
- DOK5: (cell type enhanced, 175.4 nCPM)
- DOK7: (cell type enhanced, 30.8 nCPM)
- DPP10: (group enriched, 9176.2 nCPM)
- DPP6: (cell type enhanced, 3135.4 nCPM)
- DPY30 (dpy-30 histone methyltransferase complex regulatory subunit): (cell type enhanced, 455.8 nCPM)
- DRC1: (group enriched, 383.6 nCPM)
- DRC10: (cell type enhanced, 179.1 nCPM)
- DRC11 (dynein regulatory complex subunit 11): (cell type enhanced, 413.2 nCPM)
- DRC12: (cell type enriched, 256.8 nCPM)
- DRC2: (cell type enhanced, 189.8 nCPM)
- DRC3: (cell type enriched, 459.3 nCPM)
- DRC4: (group enriched, 124.9 nCPM)
- DRC7: (group enriched, 138.3 nCPM)
- DRC8: (cell type enhanced, 865.0 nCPM)
- DRC9: (cell type enhanced, 426.4 nCPM)
- DRD1: (group enriched, 18.2 nCPM)
- DRD4 (dopamine receptor D4): (group enriched, 15.1 nCPM)
- DTHD1: (cell type enriched, 1132.4 nCPM)
- DTNA: (cell type enhanced, 1605.0 nCPM)
- DUS4L: (cell type enhanced, 7.8 nCPM)
- DUSP14: (cell type enhanced, 27.7 nCPM)
- DUSP16: (cell type enhanced, 122.3 nCPM)
- DUSP18: (group enriched, 173.2 nCPM)
- DYDC2: (group enriched, 296.1 nCPM)
- DYNC1I1 (dynein cytoplasmic 1 intermediate chain 1): (cell type enhanced, 862.8 nCPM)
- DYNC2H1: (cell type enhanced, 1088.9 nCPM)
- DYNC2I1: (cell type enhanced, 695.7 nCPM)
- DYNLRB2: (group enriched, 768.5 nCPM)
- DYNLT2B: (group enriched, 423.9 nCPM)
- DYNLT4: (cell type enriched, 390.7 nCPM)
- DYNLT5: (cell type enriched, 840.6 nCPM)
- DYRK1B: (cell type enhanced, 18.3 nCPM)
- DZANK1 (double zinc ribbon and ankyrin repeat domains 1): (cell type enhanced, 226.4 nCPM)
- DZIP1L: (cell type enhanced, 209.8 nCPM)
- DZIP3: (cell type enhanced, 412.7 nCPM)
- E2F7: (cell type enhanced, 64.3 nCPM)
- ECRG4: (group enriched, 590.0 nCPM)
- ECT2L: (group enriched, 568.6 nCPM)
- EDC4: (cell type enhanced, 11.0 nCPM)
- EEF2K: (cell type enhanced, 56.6 nCPM)
- EEFSEC: (cell type enhanced, 89.6 nCPM)
- EFCAB10: (group enriched, 236.3 nCPM)
- EFCAB12 (EF-hand calcium binding domain 12): (group enriched, 130.6 nCPM)
- EFCAB6: (cell type enhanced, 733.1 nCPM)
- EFHB: (group enriched, 176.3 nCPM)
- EFHC1 (EF-hand domain containing 1): (cell type enhanced, 663.6 nCPM)
- EFHC2: (cell type enhanced, 392.9 nCPM)
- EFNA4: (cell type enhanced, 1.7 nCPM)
- EFNB3: (cell type enhanced, 24.4 nCPM)
- EGFL8 (EGF like domain multiple 8): (group enriched, 13.1 nCPM)
- EGLN1 (egl-9 family hypoxia inducible factor 1): (cell type enhanced, 88.8 nCPM)
- EIF3C: (cell type enhanced, 24.2 nCPM)
- EIF4A1: (cell type enhanced, 36.9 nCPM)
- EIF4G3: (cell type enhanced, 2146.1 nCPM)
- ELL3: (cell type enhanced, 6.9 nCPM)
- ELOVL7: (cell type enhanced, 346.5 nCPM)
- EML6: (cell type enhanced, 371.0 nCPM)
- EMX2: (cell type enhanced, 179.6 nCPM)
- EN2: (cell type enhanced, 10.1 nCPM)
- ENDOG: (cell type enhanced, 266.9 nCPM)
- ENKD1: (cell type enhanced, 81.7 nCPM)
- ENKUR: (group enriched, 386.8 nCPM)
- ENO4: (cell type enhanced, 254.9 nCPM)
- ENPP2 (ectonucleotide pyrophosphatase/phosphodiesterase 2): (group enriched, 2401.3 nCPM)
- ENSG00000251357: (cell type enhanced, 3.3 nCPM)
- ENSG00000259066: (group enriched, 6.5 nCPM)
- ENSG00000261130: (cell type enhanced, 1.4 nCPM)
- ENSG00000269547: (cell type enhanced, 2.2 nCPM)
- ENSG00000285130: (cell type enhanced, 59.5 nCPM)
- ENSG00000285585: (cell type enhanced, 20.1 nCPM)
- ENSG00000285920: (group enriched, 7.9 nCPM)
- ENSG00000285953: (group enriched, 19.2 nCPM)
- ENSG00000286022: (group enriched, 35.2 nCPM)
- ENSG00000288520: (cell type enhanced, 28.8 nCPM)
- ENSG00000289697: (cell type enhanced, 3.1 nCPM)
- ENTPD2: (cell type enhanced, 77.5 nCPM)
- ENTREP2: (group enriched, 312.3 nCPM)
- ENTREP3: (group enriched, 5.4 nCPM)
- EPB41L4A: (cell type enhanced, 532.1 nCPM)
- EPCIP: (group enriched, 118.9 nCPM)
- EPHA4: (cell type enhanced, 872.0 nCPM)
- EPHA8: (cell type enhanced, 11.7 nCPM)
- EPPIN-WFDC6: (group enriched, 12.4 nCPM)
- ERCC5: (group enriched, 35.6 nCPM)
- ERCC6: (cell type enhanced, 159.9 nCPM)
- ERICH3: (group enriched, 984.9 nCPM)
- ERICH5: (group enriched, 91.6 nCPM)
- ERP27: (cell type enhanced, 159.6 nCPM)
- EXOSC3: (cell type enhanced, 27.9 nCPM)
- EXOSC4 (exosome component 4): (cell type enhanced, 3.0 nCPM)
- EXTL2: (cell type enhanced, 122.7 nCPM)
- EYA1: (cell type enhanced, 651.8 nCPM)
- EYA4: (cell type enhanced, 821.1 nCPM)
- F3: (cell type enhanced, 869.7 nCPM)
- F5: (cell type enhanced, 441.9 nCPM)
- FAIM (Fas apoptotic inhibitory molecule): (cell type enhanced, 342.4 nCPM)
- FAIM2 (Fas apoptotic inhibitory molecule 2): (group enriched, 108.9 nCPM)
- FAM111B: (cell type enriched, 433.3 nCPM)
- FAM117A: (cell type enhanced, 193.6 nCPM)
- FAM124A: (cell type enhanced, 170.9 nCPM)
- FAM135B: (cell type enhanced, 252.5 nCPM)
- FAM167A: (cell type enhanced, 17.7 nCPM)
- FAM174A: (cell type enhanced, 401.7 nCPM)
- FAM181A: (group enriched, 20.5 nCPM)
- FAM184A: (cell type enhanced, 471.1 nCPM)
- FAM216B: (cell type enriched, 408.6 nCPM)
- FAM220A: (group enriched, 1.8 nCPM)
- FAM227A: (cell type enhanced, 363.7 nCPM)
- FAM47E: (cell type enhanced, 48.6 nCPM)
- FAM81A: (cell type enhanced, 180.0 nCPM)
- FAM86B1: (cell type enhanced, 5.2 nCPM)
- FAN1: (group enriched, 52.8 nCPM)
- FANK1: (cell type enhanced, 685.5 nCPM)
- FARS2: (cell type enhanced, 890.7 nCPM)
- FASTKD1: (cell type enhanced, 213.1 nCPM)

Gene class: Elevated expression in Ciliated cells (cell type group)
